# protein targeting to vacuole involved in autophagy

Organism: Homo sapiens
Source: miEAA, miRPathDB GO Biological process mature

microRNAs (10):
- hsa-miR-17-5p
- hsa-miR-497-5p
- hsa-miR-6838-5p
- hsa-miR-3152-3p
- hsa-miR-15b-5p
- hsa-miR-15a-5p
- hsa-miR-21-5p
- hsa-miR-424-5p
- hsa-miR-195-5p
- hsa-miR-16-5p
